# HP_PREMATURE_LOSS_OF_PRIMARY_TEETH

Organism: Homo sapiens
Source: MSigDB 2026.2.Hs, Human Phenotype Ontology

Premature loss of primary teeth. Loss of the primary (also known as deciduous) teeth before the usual age. [https://orcid.org/0009-0006-4530-3154]

Members (22):
EDAR, TCIRG1, OSTM1, WNT10A, FIG4, LRP6, CLCN7, GJA1, PRKD1, TRAF6, KDF1, ALPL, FERMT1, CSTB, SNX10, CTSC, C1S, VAC14, VDR, C1R, TNFSF11, EDARADD

Exact source: HP:0006323
